# positive regulation of RIG-I signaling pathway (GO:1900246)

Organism: Rattus norvegicus
Source: miEAA, GO Annotations indirect mature

microRNAs (1):
rno-miR-134-5p
